Organism: Caenorhabditis elegans
Source: Gene Ontology annotations
Aspect: molecular function
Evidence codes: IBA biological aspect of ancestor; IDA direct assay; IEA electronic annotation; NAS non-traceable author statement

Genes annotated directly (7):
- ife-5 (Eukaryotic translation initiation factor 4E-5): enables, IDA PMID:10744754; IDA PMID:12422237; IBA; IEA
- ife-4 (Eukaryotic translation initiation factor 4E-4): enables, IDA PMID:10744754; IDA PMID:12422237; IBA; IEA
- ife-2 (Eukaryotic translation initiation factor 4E-2): enables, IDA PMID:9553113; IBA; IEA
- dcs-1 (5'-(N(7)-methyl 5'-triphosphoguanosine)-;m7GpppX diphosphatase): enables, IDA PMID:12871939; IDA PMID:15383679; IDA PMID:22985415; IDA PMID:24119043; 2 more
- ife-3 (Eukaryotic translation initiation factor 4E-3): enables, IDA PMID:12422237; IDA PMID:9553113; IBA; IEA
- ife-1 (Eukaryotic translation initiation factor 4E-1;eIF-4F 25 kDa subunit): enables, IDA PMID:9553113; IBA; IEA
- ncbp-2 (Nuclear cap-binding protein subunit 2): enables, IBA

Complexes and other annotated entities (2):
- Eukaryotic translation initiation factor 4E-Mxt complex: enables, NAS PMID:26294658
- Nuclear cap-binding complex: enables, NAS PMID:8069914

GO term: RNA 7-methylguanosine cap binding
Binding to a 7-methylguanosine group added cotranscriptionally to the 5' end of RNA molecules transcribed by polymerase II.
Identifier: GO:0000340
Synonyms: RNA m7G cap binding
Parent terms: is a RNA cap binding
